microRNA set: ACAD9
Species: Homo sapiens
Database: miEAA, miRTarBase mature

microRNAs (1):
- hsa-miR-615-3p
